# amelogenesis imperfecta type 1A

Organism: Xenopus tropicalis
Source: Alliance of Genome Resources disease annotations
Evidence codes: IEA electronic annotation

An amelogenesis imperfecta that has material basis in heterozygous mutation in the beta-3 laminin gene (LAMB3) on chromosome 1q32.

Associated genes (1):
- lamb3 (laminin subunit beta 3): implicated via orthology, IEA based on LAMB3 (Hsa)

Identifier: DOID:0110054
Synonyms: AI1A; AMELOGENESIS IMPERFECTA, HYPOPLASTIC TYPE IA; amelogenesis imperfecta, local hypoplastic form; AMELOGENESIS IMPERFECTA, TYPE IA; generalized microdontia; Hypoplastic type amelogenesis imperfecta
Parent terms: is a autosomal dominant disease; is a amelogenesis imperfecta
